Gene set: GOBP_NEGATIVE_REGULATION_OF_GLIAL_CELL_APOPTOTIC_PROCESS
Species: Mus musculus
Database: MSigDB 2026.2.Mm, GO biological process
Description: negative regulation of glial cell apoptotic process
Exact source: GO:0034351

Members (12):
Ccl2, Dll1, Gas6, Gdnf, Igf1, Prkca, Prkcd, Prkch, Prkci, Rad21, Traf2, Trem2
